# TG(20:5(5Z,8Z,11Z,14Z,17Z)/22:6(4Z,7Z,10Z,13Z,16Z,19Z)/22:6(4Z,7Z,10Z,13Z,16Z,19Z))

Organism: Homo sapiens
Source: Harmonizome dataset HMDB Metabolites of Enzymes
Set type: metabolite
Association: protein-metabolite associations by manual literature curation
Measurement: association by literature curation

Genes (34):
- LPL (lipoprotein lipase)
- CES1 (carboxylesterase 1)
- PNLIP (pancreatic lipase)
- APOA5 (apolipoprotein A5)
- LIPE (lipase E, hormone sensitive type)
- MOGAT2 (monoacylglycerol O-acyltransferase 2)
- PNLIPRP2 (pancreatic lipase related protein 2 (gene/pseudogene))
- MOGAT1 (monoacylglycerol O-acyltransferase 1)
- PLB1 (phospholipase B1)
- CETP (cholesteryl ester transfer protein)
- PNLIPRP1 (pancreatic lipase related protein 1)
- MOGAT3 (monoacylglycerol O-acyltransferase 3)
- APOA4 (apolipoprotein A4)
- P4HB (prolyl 4-hydroxylase subunit beta)
- LIPF (lipase F, gastric type)
- CPT2 (carnitine palmitoyltransferase 2)
- APOB (apolipoprotein B)
- LIPC (lipase C, hepatic type)
- LIPA (lipase A, lysosomal acid type)
- CEL (carboxyl ester lipase)
- APOC3 (apolipoprotein C3)
- CPT1B (carnitine palmitoyltransferase 1B)
- APOE (apolipoprotein E)
- MGLL (monoglyceride lipase)
- CPT1A (carnitine palmitoyltransferase 1A)
- SLC27A1 (solute carrier family 27 member 1)
- MTTP (microsomal triglyceride transfer protein)
- LIPG (lipase G, endothelial type)
- PNPLA3 (patatin like domain 3, 1-acylglycerol-3-phosphate O-acyltransferase)
- CD36 (CD36 molecule (CD36 blood group))
- DGAT1 (diacylglycerol O-acyltransferase 1)
- APOA1 (apolipoprotein A1)
- DGAT2 (diacylglycerol O-acyltransferase 2)
- PNPLA4 (patatin like domain 4, phospholipase and triacylglycerol lipase)

Link: http://www.hmdb.ca/metabolites/HMDB55799
